Organism: Drosophila melanogaster
Source: FlyBase gene groups

T-box transcription factors (TBX) (8):
bi, byn, Doc1, Doc2, Doc3, H15, mid, org-1

Runt domain transcription factors (RUNT) (4):
RunxA lz RunxB run

Rel homology domain transcription factors (RHD) (4):
- Dif (Dorsal-related immunity factor)
- dl (dorsal)
- NFAT (NFAT nuclear factor)
- Rel (Relish)

Gene group: Immunoglobulin fold transcription factors (IG-TF)
Identifier: FBgg0000762
Parent terms: subgroup of Transcription factors (TFS)
Child terms with annotated genes: T-box transcription factors (TBX) (8); Runt domain transcription factors (RUNT) (4); Rel homology domain transcription factors (RHD) (4)
